Cilia: IFT-A
Caenorhabditis elegans, WormCat

Genes (6):
ift-43 che-11 ift-139 dyf-2 ifta-1 daf-10
